neuronal ceroid lipofuscinosis 13
Xenopus tropicalis, Alliance of Genome Resources disease annotations

A neuronal ceroid lipofuscinosis that is characterized by autosomal recessive inheritance with adult onset of progressive cognitive decline and motor dysfunction leading to dementia and often early death and has material basis in homozygous or compound heterozygous mutation in the CTSF gene on chromosome 11q13.

Identifier: DOID:0110727
Synonyms: CLN13; CTSF-RELATED CONDITION; neuronal ceroid lipofuscinosis 13 Kufs type
Parent terms: is a autosomal recessive disease; is a neuronal ceroid lipofuscinosis
Evidence codes: IEA electronic annotation

Associated genes (1):
- ctsf (cathepsin F): implicated via orthology, IEA based on CTSF (Hsa)
